Organism: Homo sapiens
Source: Enrichr library PFOCR Pathways 2023
Set type: genes read from a pathway figure of a published paper
Resource: https://pfocr.wikipathways.org/

Genes (19):
- FOXH1 (forkhead box H1)
- GRB2 (growth factor receptor bound protein 2)
- GSC (goosecoid homeobox)
- HDAC1 (histone deacetylase 1)
- HOXC8 (homeobox C8)
- NODAL (nodal growth differentiation factor)
- PITX2 (paired like homeodomain 2)
- RUNX2 (RUNX family transcription factor 2)
- SKI (SKI proto-oncogene)
- SMAD3 (SMAD family member 3)
- SMAD4 (SMAD family member 4)
- SMAD6 (SMAD family member 6)
- SMAD7 (SMAD family member 7)
- SMURF2 (SMAD specific E3 ubiquitin protein ligase 2)
- TAB1 (TGF-beta activated kinase 1 (MAP3K7) binding protein 1)
- TFE3 (transcription factor binding to IGHM enhancer 3)
- TLX2 (T cell leukemia homeobox 2)
- TRAF6 (TNF receptor associated factor 6)
- VDR (vitamin D receptor)

Gene list: PMC4046121 F5a
Study: PMC4046121
